Organism: Homo sapiens
Source: Harmonizome dataset KEA Substrates of Kinases
Set type: kinase
Association: substrate-kinase associations from low-throughput or high-throughput phosphoproteomics data
Measurement: association by data aggregation

Genes (3):
HSPB1 EEF2K TCF3

Set: MAPKAPK3
mitogen-activated protein kinase-activated protein kinase 3. This gene encodes a member of the Ser/Thr protein kinase family. This kinase functions as a mitogen-activated protein kinase (MAP kinase)- activated protein kinase. MAP kinases are also known as extracellular signal-regulated kinases (ERKs), act as an integration point for multiple biochemical signals. This kinase was shown to be activated by growth inducers and stress stimulation of cells. In vitro studies demonstrated that ERK, p38 MAP kinase and Jun N-terminal kinase were all able to phosphorylate and activate this kinase, which suggested the role of this kinase as an integrative element of signaling in both mitogen and stress responses. This kinase was reported to interact with, phosphorylate and repress the activity of E47, which is a basic helix-loop-helix transcription factor known to be involved in the regulation of tissue-specific gene expression and cell differentiation. Alternate splicing results in multiple transcript variants that encode the same protein. [provided by RefSeq, Sep 2011] (NCBI Entrez Gene Database, 7867)
Link: http://www.ncbi.nlm.nih.gov/gene/7867
